Organism: Homo sapiens
Source: DisGeNET, all sources
Class: Neoplastic Process

Score below 0.1, mostly text-mined (74):
- ABL1 (ABL proto-oncogene 1, non-receptor tyrosine kinase)
- KMT2A (lysine methyltransferase 2A)
- BCR (BCR activator of RhoGEF and GTPase)
- CD19 (CD19 molecule)
- IKZF1 (IKAROS family zinc finger 1)
- ETV6 (ETS variant transcription factor 6)
- MME (membrane metalloendopeptidase)
- RUNX1 (RUNX family transcription factor 1)
- CD22 (CD22 molecule)
- PDGFRB (platelet derived growth factor receptor beta)
- PIK3CA (phosphatidylinositol-4,5-bisphosphate 3-kinase catalytic subunit alpha)
- PIK3CB (phosphatidylinositol-4,5-bisphosphate 3-kinase catalytic subunit beta)
- PIK3CD (phosphatidylinositol-4,5-bisphosphate 3-kinase catalytic subunit delta)
- PIK3CG (phosphatidylinositol-4,5-bisphosphate 3-kinase catalytic subunit gamma)
- RAG1 (recombination activating 1)
- MSI2 (musashi RNA binding protein 2)
- BCL2 (BCL2 apoptosis regulator)
- CD6 (CD6 molecule)
- MS4A1 (membrane spanning 4-domains A1)
- CD80 (CD80 molecule)
- CD86 (CD86 molecule)
- CD34 (CD34 molecule)
- CDK4 (cyclin dependent kinase 4)
- CDK6 (cyclin dependent kinase 6)
- CDKN2A (cyclin dependent kinase inhibitor 2A)
- CEBPA (CCAAT enhancer binding protein alpha)
- CES1 (carboxylesterase 1)
- CCN2 (cellular communication network factor 2)
- ATN1 (atrophin 1)
- EIF4G2 (eukaryotic translation initiation factor 4 gamma 2)
- EPOR (erythropoietin receptor)
- FCN2 (ficolin 2)
- MTOR (mechanistic target of rapamycin kinase)
- FUT4 (fucosyltransferase 4)
- HMGB1 (high mobility group box 1)
- HOXA@ (homeobox A cluster)
- IGH (immunoglobulin heavy locus)
- JCHAIN (joining chain of multimeric IgA and IgM)
- IL2 (interleukin 2)
- IL2RA (interleukin 2 receptor subunit alpha)
- IL3RA (interleukin 3 receptor subunit alpha)
- ISG20 (interferon stimulated exonuclease gene 20)
- JAK2 (Janus kinase 2)
- MBL2 (mannose binding lectin 2)
- MTHFR (methylenetetrahydrofolate reductase)
- MYC (MYC proto-oncogene, bHLH transcription factor)
- ROR1 (ROR family WNT receptor 1)
- PAX5 (paired box 5)
- PBX1 (PBX homeobox 1)
- PSMD2 (proteasome 26S subunit ubiquitin receptor, non-ATPase 2)
- PTEN (phosphatase and tensin homolog)
- RAB5C (RAB5C, member RAS oncogene family)
- CXCL12 (C-X-C motif chemokine ligand 12)
- SET (SET nuclear proto-oncogene)
- TRBV20OR9-2 (T cell receptor beta variable 20/OR9-2 (non-functional))
- TP73 (tumor protein p73)
- VCP (valosin containing protein)
- CFDP1 (chromatin remodeling protein CFDP1)
- IGF2BP1 (insulin like growth factor 2 mRNA binding protein 1)
- IGF2BP3 (insulin like growth factor 2 mRNA binding protein 3)
- MAPRE1 (microtubule associated protein RP/EB family member 1)
- DKK3 (dickkopf Wnt signaling pathway inhibitor 3)
- GEMIN4 (gem nuclear organelle associated protein 4)
- IL23A (interleukin 23 subunit alpha)
- RASD1 (ras related dexamethasone induced 1)
- KRT20 (keratin 20)
- AICDA (activation induced cytidine deaminase)
- IRX3 (iroquois homeobox 3)
- ARHGAP24 (Rho GTPase activating protein 24)
- TNFRSF13C (TNF receptor superfamily member 13C)
- CASC15 (cancer susceptibility 15)
- MIR155 (microRNA 155)
- MIR708 (microRNA 708)
- CDK6-AS1 (CDK6 antisense RNA 1)

Disease: Adult B Acute Lymphoblastic Leukemia
UMLS: C0279593
